Organism: Homo sapiens
Source: Harmonizome dataset HMDB Metabolites of Enzymes
Set type: metabolite
Association: protein-metabolite associations by manual literature curation
Measurement: association by literature curation

Genes (77):
ABCB4, APOA5, ARFGAP1, ATP10A, ATP10B, ATP10D, ATP11A, ATP11B, ATP11C, ATP8A1, ATP8A2, ATP8B1, ATP8B2, ATP8B3, ATP8B4, ATP9A, BDH1, CEPT1, CHKA, CHPT1, CLC, LCAT, LPCAT1, LPCAT2, LPCAT3,
LRAT, LYPLA1, LYPLA2, MOGAT2, PCTP, PCYT1A, PCYT1B, PEBP1, PEBP4, PEMT, PITPNA, PITPNB, PITPNM1, PITPNM2, PITPNM3, PLA2G10, PLA2G12A, PLA2G12B, PLA2G15, PLA2G1B, PLA2G2A, PLA2G2C, PLA2G2D, PLA2G2E, PLA2G2F,
PLA2G3, PLA2G4A, PLA2G4B, PLA2G4C, PLA2G4D, PLA2G4E, PLA2G4F, PLA2G5, PLA2G6, PLB1, PLCD3, PLD1, PLD2, PLD3, PLD4, PLD6, PLSCR1, PLSCR2, PLSCR3, PLSCR4, PLSCR5, PLTP, PNPLA6, PTDSS1, SCGB1A1,
SGMS1, SGMS2

Set: PC(20:5(5Z,8Z,11Z,14Z,17Z)/20:1(11Z))
Link: http://www.hmdb.ca/metabolites/HMDB08505
